# spermatogenic failure 36

Organism: Homo sapiens
Source: GenCC gene-disease validity submissions

Genes (1):
- PPP2R3C (protein phosphatase 2 regulatory subunit B''gamma): limited (autosomal dominant, Labcorp Genetics (formerly Invitae)) PMID:30893644

Identifier: MONDO:0032739
